# Pituicyte, Pituitary, Pituicytoma

Organism: Homo sapiens
Source: CellMarker 2.0
Tissue: Pituitary
Condition: Pituicytoma

Marker genes (1):
- NKX2-1 (NK2 homeobox 1): reported as TTF-1; review (PMID 34661724)

Cell Ontology: CL:0000645
Papers: Genetic and epigenetic characterization of posterior pituitary tumors. Acta neuropathologica 2021 (PMID 34661724)
